GO term: epithelial cell-cell adhesion
Species: Bos taurus
Database: Gene Ontology annotations
Description: The attachment of an epithelial cell to another epithelial cell via adhesion molecules.
Identifier: GO:0090136
Parent terms: is a cell-cell adhesion
Child terms with annotated genes: endothelial cell-cell adhesion (2); melanocyte adhesion (1)
Aspect: biological process
Evidence codes: IBA biological aspect of ancestor; IEA electronic annotation; ISS sequence or structural similarity

Genes annotated directly (6):
- DSC2 (desmocollin 2): involved in, IEA; ISS
- PLEKHA7 (pleckstrin homology domain containing A7): involved in, IBA
- PKP3 (plakophilin 3): involved in, ISS
- POPDC1 (popeye domain cAMP effector 1): involved in, IEA
- POPDC3 (popeye domain cAMP effector 3): involved in, IBA
- DSG1 (desmoglein 1): involved in, IEA; ISS

Further genes annotated to more specific terms (3):
KIT, JUP, THBS1
